Organism: Homo sapiens
Source: Enrichr library GeDiPNet 2023
Set type: genes associated with a disease
Resource: http://gedipnet.bicnirrh.res.in/

Genes (23):
FRMD4A, IL12B, POLR1HASP, EHMT2, MLX, MSH5-SAPCD1, SAPCD1, ATF6B, PRRC2A, CYP21A2, TNXB, HLA-DOB, PTK2B, EHMT2-AS1, PSORS1C1, NOS2, RPS9, IL6, PCSK5, HLA-B, KLHL33, DDR1, MSH5

Set: Takayasu Arteritis
